S1pyrdl, Brain
Mus musculus, singleCellBase

Papers: DISC:a highly scalable and accurate inference of gene expression and structure for single-cell transcriptomes using semi-supervised deep learning
Tissue: Brain

Markers, PMID 32650816 (2):
- Tbr1 (T-box brain transcription factor 1)
- Pcp4 (Purkinje cell protein 4)
